Organism: Homo sapiens
Source: Harmonizome dataset Sanger Dependency Map Cancer Cell Line Proteomics
Set type: cell line
Association: gene-cell line associations by differential expression of genes across cell lines
Measurement: protein expression by mass spectrometry

Higher abundance (99):
GLCCI1, NOL11, AATF, C1QBP, NOL10, EFTUD2, PABPN1, JAM3, ILF2, CCDC137, RBM19, MRPL53, MRPS23, C20orf204, ZFR, WDR12, WDR18, TIMM22, MRPL10, PLXNA1, CPT1A, CDC27, CDC5L, SLIRP, STRBP,
WDR36, ERH, SNRPA1, TEX10, ZNF292, ATP1B3, MRRF, DHODH, GCDH, DNAH6, AP3M1, RRP15, ERCC2, LRPPRC, GOT2, LENG1, DHX9, NOP2, NGDN, DDX47, TRA2B, CEBPZ, KDM2A, PCOLCE, GNG5,
RBM4, TIMM9, EXOSC9, SRSF5, SCUBE1, NAT10, HNRNPU, TMX1, SNRPA, RSL1D1, MRPL3, GET4, NOP9, TAOK3, SNRNP40, SF3B3, KHK, SLC6A16, HNRNPA2B1, MRPL54, FAM162A, DNAJC19, TFRC, OXA1L, PELP1,
ANAPC5, PWP1, ILF3, SLN, PLRG1, FASTKD4, CEP295NL, PRPF19, WDR43, TIMM17A, AKAP8, MRPL12, L2HGDH, CTDSPL2, SLC16A1, DAP3, GLYR1, OLFM4, NIP7, MRPL11, GCSH, MYBBP1A, NUDT8, PHF5A

Lower abundance (98):
ADI1, AGFG1, ANAPC1, ASPSCR1, ATAD3B, ATP6V0A2, C15orf40, C1orf52, CDC42BPB, CERCAM, CHMP4B, CHMP5, CLEC11A, COL10A1, COPS3, COPS5, COPS6, CRBN, DKK3, DNM3, DTYMK, EDC3, EEF1A2, EIF1B, ELP3,
ERI1, EXOC1, FILIP1, FLII, GGCX, GIT1, GOSR2, GPALPP1, GPR45, GTF2A1, HAGH, HBS1L, HDLBP, HERC2, HUWE1, IFI35, IL6ST, ITPA, IVNS1ABP, KIAA0586, KLC1, KLC4, MORC4, NELFCD, NR2C2,
NT5DC1, OR4A7P, OTUB1, OTUD7B, PAFAH1B2, PAPOLA, PAPSS1, PATL1, PDCD2, PDCD6IP, PGM3, PITPNA, PKLR, PLAA, POLA2, PPM1A, PUM1, RAB3B, RABGGTA, RABL6, RAD23A, RAD50, RANGRF, RIC8A, RLBP1,
RNF20, RNF40, ROCK2, SCAP, SERPINB6, SH3GLB1, SIRT6, SMAD4, SNX9, SRI, SSB, SSNA1, TAOK1, TBCE, TIPRL, TPM3, TRIQK, UBA6, UBE4B, VPS25, WASL, WRAP53, YIPF1

Gene set: KYSE-180
cell line derived from Esophageal Squamous Cell Carcinoma Tumour (Cell Model Passports, SIDM01030)
Link: https://cellmodelpassports.sanger.ac.uk/passports/SIDM01030
